lamivudine
Homo sapiens, DSigDB

Evidence: text mining of abstracts

Genes named with it (27):
- IGLL3P (immunoglobulin lambda like polypeptide 3, pseudogene): PMID 20824565, 21484140, 21505317, 22872647, 23971125, 23497042
- CDT1 (chromatin licensing and DNA replication factor 1): PMID 24788661, 23072916, 23072916, 24497997, 22017299, 22017299
- CD4 (CD4 molecule): PMID 19838125, 22893743, 24209829, 24098764, 23527168, 23032412
- AGRP (agouti related neuropeptide): PMID 21738668, 22952754, 22470896, 20556768, 21041919, 21252454
- SLC22A1 (solute carrier family 22 member 1): PMID 22875535, 22415520, 21103969, 23917312, 23917312, 24530383
- ALB (albumin): PMID 23009653, 20648601, 23393520, 22592586, 22340383, 22594879
- HBB (hemoglobin subunit beta): PMID 21857286, 22848422, 22321592, 23405185, 24708626, 22126740
- CD53 (CD53 molecule): PMID 22973419, 21335205, 22552559, 21285992, 20516569, 21323735
- VIP (vasoactive intestinal peptide): PMID 22226087, 23627972, 20815890, 24151397, 22371643
- CYP2B6 (cytochrome P450 family 2 subfamily B member 6): PMID 22155910, 24497997, 23990572, 23254426, 23254426, 24359841
- BBS9 (Bardet-Biedl syndrome 9): PMID 24780924, 20966516, 23781482, 20578520, 23416289, 23454677
- TSC1 (TSC complex subunit 1): PMID 21692940, 20558919, 20606499, 23569428, 22430972, 21585626
- PRDX2 (peroxiredoxin 2): PMID 20692861, 21670922, 22479327, 22849516, 23362296, 21126959
- AFP (alpha fetoprotein): PMID 22053372, 21492507, 21572113, 19788684, 22410070, 24115827
- IFNA1 (interferon alpha 1): PMID 21651820, 22069045, 22273482, 21502678, 21452542, 21122543
- SLC17A5 (solute carrier family 17 member 5): PMID 21347224, 22500384, 23498831, 19566788, 23195671, 24019010
- F9 (coagulation factor IX): PMID 22409843, 23627972, 22099371, 22301517, 21435126, 23044201
- PLXNA3 (plexin A3): PMID 20857959, 23730844, 24636288, 22321592, 21435126, 23967738
- SLC22A2 (solute carrier family 22 member 2): PMID 22875535, 22415520, 23876341, 21103969, 24530383, 24530383
- SRY (sex determining region Y): PMID 24029669, 23691697, 22097898, 22954798, 20739898, 24516703
- HK1 (hexokinase 1): PMID 20921221, 23917312, 23196129, 24530383, 24530383
- TNF (tumor necrosis factor): PMID 19830555, 21719446, 22935442, 21880218, 22463776
- TAF8 (TATA-box binding protein associated factor 8): PMID 22459460, 22152243, 21624925, 22349880, 21965435, 25015085
- HYCC1 (hyccin PI4KA lipid kinase complex subunit 1): PMID 23935314, 20848849, 24750255, 23525978, 20657516, 21494071
- INS (insulin): PMID 20234788, 23273495, 23195671, 21709570, 23636286, 23980620
- IFNA17 (interferon alpha 17): PMID 21786626, 20675280, 20646364, 21651820, 20201732, 20547317
- CD8A (CD8 subunit alpha): PMID 19467895, 21147914, 22816032, 21424854, 22200907, 21457133
